# regulation of synapse structure or activity

Organism: Xenopus tropicalis
Source: Gene Ontology annotations
Aspect: biological process
Evidence codes: IBA biological aspect of ancestor

Any process that modulates the physical form or the activity of a synapse, the junction between a neuron and a target (neuron, muscle, or secretory cell).

Genes annotated directly (3):
- slc17a6 (solute carrier family 17 member 6): involved in, IBA
- slc17a7 (solute carrier family 17 (vesicular glutamate transporter), member 7): involved in, IBA
- slc17a8 (solute carrier family 17 (vesicular glutamate transporter), member 8): involved in, IBA

Further genes annotated to more specific terms (58):
abhd17a, abhd17b, abhd17c, amigo1, amigo2, amigo3, arhgap22, arhgap32, arhgap33, arhgap4, arhgap44, camk1, caskin1, ccdc141, clstn1, clstn2, clstn3, ctnna2, cttnbp2, dbn1, dbnl, gp5, grid1, grid2, lin7a,
lin7b, LOC101734770, lrrc15, lrrc24, lrrc4b, lrrtm1, lrrtm4, lzts3, mycbp2, negr1, ntm, opcml, pdzd11, ptpn13, rad18, rtn4rl1, rtn4rl2, sdc2, sipa1l1, slitrk1, slitrk2, slitrk3, slitrk4, slitrk5, slitrk6,
sparc, srcin1, srgap1, srpx2, syndig1, tanc1, tanc2, vps35

Identifier: GO:0050803
Parent terms: is a regulation of biological quality
Child terms with annotated genes: regulation of synapse organization (58)
